Organism: Arabidopsis thaliana
Source: Gene Ontology annotations
Aspect: molecular function
Evidence codes: IDA direct assay; IMP mutant phenotype

Genes annotated directly (3):
- SWEET16 (Nodulin MtN3 family protein): enables, IDA PMID:24028846
- SWEET17 (Nodulin MtN3 family protein): enables, IMP PMID:23583552
- VGT1 (vacuolar glucose transporter 1): enables, IDA PMID:17284600

GO term: fructose transmembrane transporter activity
Enables the transfer of fructose from one side of a membrane to the other. Fructose exists in a open chain form or as a ring compound. D-fructose is the sweetest of the sugars and is found free in a large number of fruits and honey.
Identifier: GO:0005353
Synonyms: fructose permease activity; fructose porter activity
Parent terms: is a hexose transmembrane transporter activity
Child terms with annotated genes: fructose uniporter activity (1)
